# rhombomere morphogenesis (GO:0021593)

Organism: Danio rerio
Source: FishEnrichr library GO Biological Process GeneRIF Predicted zscore
Set type: genes predicted for the term from their co-expression with genes already linked to it

Genes (107):
- actl6a (actin like 6A)
- ajuba (ajuba LIM protein)
- akap12b (A-kinase anchoring protein 12b)
- alcamb (activated leukocyte cell adhesion molecule b)
- amotl2a (angiomotin like 2a)
- apela (apelin receptor early endogenous ligand)
- arf1 (ARF GTPase 1)
- arf5 (ADP-ribosylation factor 5)
- asb11 (ankyrin repeat and SOCS box containing 11)
- bmp2b (bone morphogenetic protein 2b)
- cad (carbamoyl-phosphate synthetase 2, aspartate transcarbamylase, and dihydroorotase)
- carm1 (coactivator associated arginine methyltransferase 1)
- ccnd1 (cyclin D1)
- ccne1 (cyclin E1)
- cdc25b (cell division cycle 25B)
- cdkn1ca (cyclin dependent kinase inhibitor 1Ca)
- cdt1 (chromatin licensing and DNA replication factor 1)
- cenpw (centromere protein W)
- chd7 (chromodomain helicase DNA binding protein 7)
- ctcf (CCCTC-binding factor (zinc finger protein))
- cyp26a1 (cytochrome P450 family 26 subfamily A member 1)
- ddx27 (DEAD-box helicase 27)
- ddx39ab (DExD-box helicase 39Ab)
- dhfr (dihydrofolate reductase)
- dkc1 (dyskerin pseudouridine synthase 1)
- dld (deltaD)
- dtl (denticleless E3 ubiquitin protein ligase adapter)
- dvl2 (dishevelled segment polarity protein 2)
- elavl1a (ELAV like RNA binding protein 1a)
- esco2 (establishment of sister chromatid cohesion N-acetyltransferase 2)
- etv4 (ETS variant transcription factor 4)
- ezh2 (enhancer of zeste 2 polycomb repressive complex 2 subunit)
- fbl (fibrillarin rRNA 2'-O-methyltransferase)
- fgf3 (fibroblast growth factor 3)
- fgfr1a (fibroblast growth factor receptor 1a)
- foxh1 (forkhead box H1)
- foxi1 (forkhead box i1)
- fzd7a (frizzled class receptor 7a)
- gar1 (GAR1 ribonucleoprotein)
- gpc4 (glypican 4)
- gsc (goosecoid)
- gspt1l (G1 to S phase transition 1, like)
- hcfc1a (host cell factor C1a)
- hdac1 (histone deacetylase 1)
- her1 (hairy-related 1)
- her8a (hairy-related 8a)
- hes6 (hes family bHLH transcription factor 6)
- id1 (inhibitor of DNA binding 1, HLH protein)
- igf2bp1 (insulin like growth factor 2 mRNA binding protein 1)
- lamb1a (laminin subunit beta 1a)
- lbr (lamin B receptor)
- leo1 (LEO1 component of Paf1/RNA polymerase II complex)
- metap2b (methionyl aminopeptidase 2b)
- mych (myelocytomatosis oncogene homolog)
- ncaph (non-SMC condensin I complex, subunit H)
- nipblb (NIPBL cohesin loading factor b)
- nog1 (noggin 1)
- nolc1 (nucleolar and coiled-body phosphoprotein 1)
- nucleolin (nucleolin multifunctional protein)
- pard6gb (par-6 family cell polarity regulator gamma b)
- pbx4 (pre-B-cell leukemia transcription factor 4)
- pcna (proliferating cell nuclear antigen)
- pip5k1aa (phosphatidylinositol-4-phosphate 5-kinase, type I, alpha, a)
- plrg1 (pleiotropic regulator 1)
- pou5f3 (POU domain, class 5, transcription factor 3)
- prim1 (DNA primase subunit 1)
- prpf8 (pre-mRNA processing factor 8)
- prps1a (phosphoribosyl pyrophosphate synthetase 1A)
- qkia (QKI, KH domain containing, RNA binding a)
- rac1a (Rac family small GTPase 1a)
- racgap1 (Rac GTPase activating protein 1)
- rad21a (RAD21 cohesin complex component a)
- rarab (retinoic acid receptor, alpha b)
- ror2 (receptor tyrosine kinase-like orphan receptor 2)
- ruvbl2 (RuvB-like AAA ATPase 2)
- ryk (receptor like tyrosine kinase)
- sae1 (SUMO1 activating enzyme subunit 1)
- sall4 (spalt-like transcription factor 4)
- selenoh (selenoprotein H)
- slc16a1b (solute carrier family 16 member 1b)
- slc43a1a (solute carrier family 43 member 1a)
- smad5 (SMAD family member 5)
- smarca4a (SWI/SNF related BAF chromatin remodeling complex subunit ATPase 4a)
- smarcc1a (SWI/SNF related BAF chromatin remodeling complex subunit C1a)
- smo (smoothened, frizzled class receptor)
- snai1a (snail family zinc finger 1a)
- snu13b (SNU13 homolog, small nuclear ribonucleoprotein b (U4/U6.U5))
- snw1 (SNW domain containing 1)
- sox11a (SRY-box transcription factor 11a)
- sox11b (SRY-box transcription factor 11b)
- sox19a (SRY-box transcription factor 19a)
- sox2 (SRY-box transcription factor 2)
- sp5l (Sp5 transcription factor-like)
- ssrp1a (structure specific recognition protein 1a)
- stm (starmaker)
- tbx16 (T-box transcription factor 16)
- tbxta (T-box transcription factor Ta)
- tdgf1 (teratocarcinoma-derived growth factor 1)
- ttk (ttk protein kinase)
- uhrf1 (ubiquitin-like with PHD and ring finger domains 1)
- utp25 (UTP25 small subunit processor component)
- vangl2 (VANGL planar cell polarity protein 2)
- vox (ventral homeobox)
- vrtn (vertebrae development associated)
- wee1 (WEE1 G2 checkpoint kinase)
- yap1 (Yes1 associated transcriptional regulator)
- ybx1 (Y box binding protein 1)
